Organism: Rattus norvegicus
Source: miEAA, GO Annotations indirect mature

microRNAs (1):
- rno-miR-29a-3p

microRNA set: vagina development (GO:0060068)
